# canalicular

Organism: Homo sapiens
Source: Harmonizome dataset GeneRIF Biological Term Annotations
Set type: biological term
Association: gene-biological term associations from literature-supported statements describing functions of genes
Measurement: association by literature curation

Genes (24):
ABCB11, ABCB4, ABCC2, AKAP9, ANPEP, AQP8, ATP8B1, ENTPD8, FGF2, MAPK1, MAPK3, MME, MYO5B, NHERF1, NR1H4, PPARA, PRKAR2A, RDX, ROCK1, SLC10A1, SLC12A7, SLC9A6, TGFBR1, TLR2
